Phenotype: Stiff shoulders
Species: Homo sapiens
Database: Human Phenotype Ontology gene annotations
Description: Shoulder joint stiffness is a perceived sensation of tightness in shoulders when attempting to move them after a period of inactivity.
Identifier: HP:0009742
Parent terms: is a Joint stiffness; is a Abnormal shoulder physiology

Genes with this phenotype in their diseases (1):
- TPM2 (tropomyosin 2): arthrogryposis, distal, type 1A (OMIM:108120)
